Phenotype: Osteomyelitis
Species: Homo sapiens
Database: Human Phenotype Ontology gene annotations
Description: Osteomyelitis is an inflammatory process accompanied by bone destruction and caused by an infecting microorganism.
Identifier: HP:0002754
Synonyms: Bone infection
Parent terms: is a Abnormal musculoskeletal physiology; is a Increased inflammatory response
Child terms with annotated genes: Foot osteomyelitis (3); Osteomyelitis leading to amputation due to slow healing fractures (2); Salmonella osteomyelitis (2); Mandibular osteomyelitis (3); Unusual infectious osteomyelitis (1)

Genes with this phenotype in their diseases (67):
- ABCC8 (ATP binding cassette subfamily C member 8): maturity-onset diabetes of the young type 12 (OMIM:621196, 1/1)
- ANO5 (anoctamin 5): gnathodiaphyseal dysplasia (OMIM:166260)
- ATL1 (atlastin GTPase 1): neuropathy, hereditary sensory, type 1D (OMIM:613708); Hereditary sensory and autonomic neuropathy type 1 (ORPHA:36386, occasional)
- ATL3 (atlastin GTPase 3): neuropathy, hereditary sensory, type 1F (OMIM:615632); Hereditary sensory and autonomic neuropathy type 1 (ORPHA:36386, occasional)
- ATP7A (ATPase copper transporting alpha): Menkes disease (ORPHA:565, occasional)
- BLNK (B cell linker): Autosomal non-syndromic agammaglobulinemia (ORPHA:33110, frequent)
- BTK (Bruton tyrosine kinase): X-linked agammaglobulinemia (ORPHA:47, occasional)
- C2orf69 (chromosome 2 open reading frame 69): combined oxidative phosphorylation deficiency 53 (OMIM:619423, 2/8)
- CD79A (CD79a molecule): Autosomal non-syndromic agammaglobulinemia (ORPHA:33110, frequent)
- CD79B (CD79b molecule): Autosomal non-syndromic agammaglobulinemia (ORPHA:33110, frequent)
- CLCN7 (Cl-/H+ antiporter 7): Intermediate osteopetrosis (ORPHA:210110, very rare); Albers-Schönberg osteopetrosis (ORPHA:53, very frequent)
- CLTCL1 (clathrin heavy chain like 1): Congenital insensitivity to pain with severe intellectual disability (ORPHA:453510, frequent)
- COPZ1 (coat protein complex I subunit zeta 1): severe congenital neutropenia 12 (OMIM:621439, 1/1)
- CYBA (cytochrome b-245 alpha chain): granulomatous disease, chronic, autosomal recessive, cytochrome b-negative (OMIM:233690)
- CYBB (cytochrome b-245 beta chain): granulomatous disease, chronic, X-linked (OMIM:306400, 1/1)
- DNAJC21 (DnaJ heat shock protein family (Hsp40) member C21): Shwachman-Diamond syndrome (ORPHA:811, very rare)
- DNMT1 (DNA methyltransferase 1): hereditary sensory neuropathy-deafness-dementia syndrome (OMIM:614116)
- DOCK8 (dedicator of cytokinesis 8): combined immunodeficiency due to DOCK8 deficiency (OMIM:243700, 8/79)
- EFL1 (elongation factor like GTPase 1): Shwachman-Diamond syndrome (ORPHA:811, very rare)
- EN1 (engrailed homeobox 1): ENDOVE SYNDROME, LIMB-BRAIN TYPE (OMIM:619218, 1/1)
- FLVCR1 (FLVCR choline and heme transporter 1): Posterior column ataxia-retinitis pigmentosa syndrome (ORPHA:88628, occasional); neurodevelopmental disorder with microcephaly, absent speech, and hypotonia (OMIM:621060, 3/26)
- FOXP3 (forkhead box P3): Immune dysregulation-polyendocrinopathy-enteropathy-X-linked syndrome (ORPHA:37042, very rare)
- GATA2 (GATA binding protein 2): monocytopenia with susceptibility to infections (OMIM:614172, 1/1)
- HBB (hemoglobin subunit beta): Sickle cell anemia (ORPHA:232, frequent)
- HLA-B (major histocompatibility complex, class I, B): Reactive arthritis (ORPHA:29207, very frequent)
- HPGD (15-hydroxyprostaglandin dehydrogenase): Pachydermoperiostosis (ORPHA:2796, very frequent)
- IFNGR1 (interferon gamma receptor 1): autosomal dominant mendelian susceptibility to mycobacterial diseases due to partial IFNgammaR1 deficiency (OMIM:615978)
- IGHM (immunoglobulin heavy constant mu): Autosomal non-syndromic agammaglobulinemia (ORPHA:33110, frequent)
- IGLL1 (immunoglobulin lambda like polypeptide 1): Autosomal non-syndromic agammaglobulinemia (ORPHA:33110, frequent)
- IKBKG (inhibitor of nuclear factor kappa B kinase regulatory subunit gamma): autoinflammatory disease, X-linked (OMIM:301081, 1/3)
- IL1R1 (interleukin 1 receptor type 1): chronic recurrent multifocal osteomyelitis 3 (OMIM:259680, 6/6)
- IL1RN (interleukin 1 receptor antagonist): sterile multifocal osteomyelitis with periostitis and pustulosis (OMIM:612852, 1/1)
- ITGB2 (integrin subunit beta 2): leukocyte adhesion deficiency 1 (OMIM:116920, 1/12)
- ITPR3 (inositol 1,4,5-trisphosphate receptor type 3): immunodeficiency 133 (OMIM:621254, 1/1)
- LPIN2 (lipin 2): Majeed syndrome (OMIM:609628); Majeed syndrome (ORPHA:77297, very frequent)
- LRRC8A (leucine rich repeat containing 8 VRAC subunit A): Autosomal non-syndromic agammaglobulinemia (ORPHA:33110, frequent)
- MCTS1 (MCTS1 re-initiation and release factor): immunodeficiency 118 (OMIM:301115, 2/7)
- NCF1 (neutrophil cytosolic factor 1): granulomatous disease, chronic, autosomal recessive, cytochrome b-positive, type 1 (OMIM:233700)
- NCF2 (neutrophil cytosolic factor 2): granulomatous disease, chronic, autosomal recessive, cytochrome b-positive, type 2 (OMIM:233710, 1/7)
- NGF (nerve growth factor): hereditary sensory and autonomic neuropathy type 5 (OMIM:608654)
- NTRK1 (neurotrophic receptor tyrosine kinase 1): Hereditary sensory and autonomic neuropathy type 4 (ORPHA:642, very frequent); hereditary sensory and autonomic neuropathy type 4 (OMIM:256800)
- PGM3 (phosphoglucomutase 3): PGM3-CDG (ORPHA:443811, very rare)
- PIGH (phosphatidylinositol glycan anchor biosynthesis class H): glycosylphosphatidylinositol biosynthesis defect 17 (OMIM:618010, 1/2)
- PIK3CD (phosphatidylinositol-4,5-bisphosphate 3-kinase catalytic subunit delta): Autosomal non-syndromic agammaglobulinemia (ORPHA:33110, frequent)
- PIK3R1 (phosphoinositide-3-kinase regulatory subunit 1): Autosomal non-syndromic agammaglobulinemia (ORPHA:33110, frequent)
- PLEKHM1 (pleckstrin homology and RUN domain containing M1): Intermediate osteopetrosis (ORPHA:210110, very rare)
- REL (REL proto-oncogene, NF-kB subunit): immunodeficiency 92 (OMIM:619652, 1/1)
- RETREG1 (reticulophagy regulator 1): neuropathy, hereditary sensory and autonomic, type 2B (OMIM:613115)
- RFX5 (regulatory factor X5): MHC class II deficiency 3 (OMIM:620816, 1/3)
- SBDS (SBDS ribosome maturation factor): Shwachman-Diamond syndrome (ORPHA:811, very rare)
- SCNN1A (sodium channel epithelial 1 subunit alpha): Generalized pseudohypoaldosteronism type 1 (ORPHA:171876, occasional)
- SCNN1B (sodium channel epithelial 1 subunit beta): Generalized pseudohypoaldosteronism type 1 (ORPHA:171876, occasional)
- SCNN1G (sodium channel epithelial 1 subunit gamma): Generalized pseudohypoaldosteronism type 1 (ORPHA:171876, occasional)
- SLCO2A1 (solute carrier organic anion transporter family member 2A1): Pachydermoperiostosis (ORPHA:2796, very frequent)
- SPI1 (Spi-1 proto-oncogene): Autosomal non-syndromic agammaglobulinemia (ORPHA:33110, frequent)
- SPTBN1 (spectrin beta, non-erythrocytic 1): developmental delay, impaired speech, and behavioral abnormalities (OMIM:619475, 2/29)
- SPTLC1 (serine palmitoyltransferase long chain base subunit 1): neuropathy, hereditary sensory and autonomic, type 1A (OMIM:162400); Hereditary sensory and autonomic neuropathy type 1 (ORPHA:36386, occasional)
- SPTLC2 (serine palmitoyltransferase long chain base subunit 2): neuropathy, hereditary sensory and autonomic, type 1C (OMIM:613640, 3/5); Hereditary sensory and autonomic neuropathy type 1 (ORPHA:36386, occasional)
- STAT1 (signal transducer and activator of transcription 1): autoimmune enteropathy and endocrinopathy - susceptibility to chronic infections syndrome (OMIM:614162, 1/5)
- STAT3 (signal transducer and activator of transcription 3): Autosomal dominant hyper-IgE syndrome due to STAT3 deficiency (ORPHA:2314, occasional)
- SYK (spleen associated tyrosine kinase): immunodeficiency 82 with systemic inflammation (OMIM:619381, 1/6)
- TBK1 (TANK binding kinase 1): autoinflammation with arthritis and vasculitis (OMIM:620880, 1/1)
- TCF3 (transcription factor 3): Autosomal non-syndromic agammaglobulinemia (ORPHA:33110, frequent)
- TCIRG1 (T cell immune regulator 1, ATPase H+ transporting V0 subunit a3): Intermediate osteopetrosis (ORPHA:210110, very rare); autosomal recessive osteopetrosis 1 (OMIM:259700)
- TMEM63B (transmembrane protein 63B): developmental and epileptic encephalopathy 118 (OMIM:621250, 1/1)
- TNFSF11 (TNF superfamily member 11): autosomal recessive osteopetrosis 2 (OMIM:259710)
- ZNF341 (zinc finger protein 341): hyper-IgE recurrent infection syndrome 3, autosomal recessive (OMIM:618282, 1/11)

Further genes annotated to more specific terms (5):
CCT5 IL12RB1 MTAP MPV17 RAB7A
